Transcription factor: KIN (Kin17 DNA and RNA binding protein)
Species: Homo sapiens
Database: ChEA3 tissue library, cervix
Content: genes co-expressed with the factor in samples of this tissue

Co-expressed genes (300):
MORN3, NEK5, SCRG1, GPALPP1, TLCD2, FBXO48, RHD, ZNF688, CRB1, NANOG, TRPM8, SHOX, AP1M1, PCDH11Y, VRK3, KLHL33, RP11-354K4.1, SLC29A4, MMACHC, RP11-38O23.4, PTGIR, HIF3A, RBFOX3, RP11-451G4.2, AICDA,
CCR4, DAW1, ANKS4B, ZNF414, C16orf54, RBM23, LRRC74B, DPPA4, PCDH9, ZNF333, SLC15A1, PARD6B, RP11-503N18.5, ZNG1C, ZNF570, CELF4, TRMT9B, RP4-569D19.5, BTBD9, CEBPZOS, KLLN, ICA1L, PPARA, ICAM2, CNKSR2,
ABC7-42418200C9.1, CACNA1A, RP11-154D6.2, STK31, MOGAT3, MARVELD2, RND1, AP005901.1, LY9, RIPPLY3, GPLD1, RP11-24B13.2, CRPPA, MARVELD3, RAB12, NIFKP4, CSF2RA, TIPE1, STAG2, CABYR, ZNF483, RSPH10B2, MS4A10, DPP6, RSRC1,
SYT14, BTBD7P1, LIN52, PDE11A, CNR2, AGBL2, RP5-994D16.11, COMP, PLCE1, ZNF280B, SLC41A2, HEPACAM, TRIM72, GSDMA, MIR9-1HG, TCEANC, DOK2, ZNF397, SPMIP5, CACNA1D, GCM1, RP11-362F19.2, SFI1, NT5DC3, RP11-339B9.1,
CD3G, RP11-483G21.3, ANKS1B, KCNMB1, ZNF284, HS3ST3B1, ATP8A2, FAM124A, SRGAP2B, RP11-266L9.1, CTD-2165H16.3, LANCL3, KB-1980E6.2, FRMPD1, LLNLF-187D8.1, RHOXF2B, ASGR1, ZNF268, ENPP1, U2AF1L4, ITPRIPL1, RSKR, KLHDC1, PODNL1, BROX,
SLC35G5, C9orf78, PAX5, AC010287.1, PEAK3, AFMID, FOXP2, RPL29P25, EFCAB11, BCL10, GPR35, FKBP9P1, NOVA2, GPM6B, LRRC37A, ALG14, CTD-2245F17.3, IBA57, AC000367.1, RP11-44M6.3, TRIM38, MIXL1, SERAC1, CEP41, ZSWIM1,
CACNA1E, SARDH, SLC25A48, DCLRE1C, IPO8P1, CCNDBP1, GPATCH2, SLC3A1, PPIL6, AC008686.1, ARID3A, TBR1, RP1-34L19.1, NEUROD1, MYO3B, OR51E2, SLC36A3, KCNT1, SLC60A2P1, WBP2NL, IL12RB1, SLC30A7, UNGP1, USP27X, SLC5A5,
CT55, TTC39C, PPIAL4G, ZNF506, BTN3A2, ZNF546, FAM149A, ELAPOR1, CELF5, GABBR2, PSG2, PDE6B, ARHGAP44, RPS3AP46, FAM76A, SPATA4, RP11-350G24.2, PPM1N, RPS2P45, SUMO4, KLK7, ITGAD, AC074141.3, MYCBPAP, MIGA1,
RP11-484L7.1, FGF8, ZC2HC1C, NOVA1, RP11-93O17.2, EMX2, RP5-928E24.4, SCUBE1, POU2F3, CYB5A, KLK2, HMGN1P14, AC005086.2, MYH7B, GDPGP1, IL1RAPL1, GPR83, ZNF844, SLC26A4, FMR1, PAK5, RP11-15G8.1, KCNMB4, ZNF66, CNDP1,
LYPD4, ADRB1, RP11-169K16.8, RAD54L2, RP11-217O12.1, OPRK1, ZSCAN4, FAM234B, ZNF660, RP11-820K3.2, BAG4, GBP1P1, KLHL30, RP11-123C21.2, EMCN, RAB33B, HTATSF1P1, MED15P9, GLRA1, AC091493.1, KCNJ3, CPEB1, DACT3, LRRC4C, PIGX,
GRIA4, IZUMO2, CTD-2062F14.2, ZBTB20, RP11-638L3.4, DHRS1, SRSF4, SIX3, RP11-788M5.3, CT45A9, AC083899.1, DNAJB5P1, MYADML, TRIM67, NOS1, RNFT2, CT45A8, RNF5P1, RPSAP6, BEND2, ZNF683, HABP2, OR2A2, KRT18P36, NEK8,
BCLAF1P2, ATP5MC2P4, KLHL34, LRRC19, RP1-203P18.1, CDKL1, GDF5, HMGN1P16, CDH7, TPI1P1, RBM43, MS4A4E, EYA1, RPS6KA6, KIF19, FOXJ1, DPF3, SULT1A1, CBX3P9, PDILT, CD47, CSMD1, GAPDHP68, UBTFL11, MRPS17P1
